# positive regulation of cell motility

Organism: Canis lupus familiaris
Source: Gene Ontology annotations
Aspect: biological process
Further genes annotated only to more specific terms: 313
Evidence codes: IBA biological aspect of ancestor; IEA electronic annotation

Any process that activates or increases the frequency, rate or extent of cell motility.

Genes annotated directly (1):
- PHPT1 (phosphohistidine phosphatase 1): involved in, IBA; IEA

Genes annotated directly: involved in, IEA (8):
- TRIM32 (tripartite motif containing 32)
- CAVIN1 (caveolae associated protein 1)
- DUOX1 (dual oxidase 1)
- CFAP20 (cilia and flagella associated protein 20)
- CCL21 (C-C motif chemokine ligand 21)
- CCL19 (C-C motif chemokine ligand 19)
- TWIST1 (twist family bHLH transcription factor 1)
- CSF1R (colony stimulating factor 1 receptor)

Complexes and other annotated entities (2):
- familiaris (dog) lncRNA (ENSCAFG00000056087.1): involved in, IEA
- familiaris (dog) lncRNA (ENSCAFG00845024037.1): involved in, IEA

Identifier: GO:2000147
Synonyms: positive regulation of cell locomotion; positive regulation of movement of a cell
Parent terms: is a positive regulation of locomotion; is a positive regulation of cellular process; is a regulation of cell motility
Regulates: positively regulates cell motility
Child terms with annotated genes: positive regulation of cell migration (311); positive regulation of cilium-dependent cell motility (8)
